Organism: Homo sapiens
Source: Enrichr library Enrichr Submissions TF-Gene Coocurrence
Set type: genes that most often occur with a transcription factor in gene lists submitted by users
Resource: http://amp.pharm.mssm.edu/Enrichr

Genes (299):
ZNF229, SESN3, UNC5D, ZNF814, NR3C2, SOX5, GPM6B, ZNF678, MSRB3, CCND2, FLI1, PTGIS, SATB1, PDE4B, POLR1B, ZNF585A, ZNF320, ZSCAN18, GALNT17, FOS, GJC1, PGM5, ZNF568, KIT, SLIT2,
ZNF83, PKN1, ZNF90, GFRA1, CHEK2, DLC1, PDE1C, ZNF667, TPM1, TIMP3, ZNF649, NAP1L3, PLXDC2, ZNF347, PRKCB, TSPYL5, DOK6, GABRB3, OTX2, CACHD1, SLCO4C1, CPED1, NRXN3, UCHL1, SETBP1,
EDNRB, ABCB1, CDO1, ZNF585B, THRB, TSPAN2, HERC5, NEGR1, CHRDL1, LHFPL3, ZNF793, ABLIM1, NAP1L2, ADAMTS1, CHL1, RBMS3, NIBAN1, PPP1R14A, MEIS1, ZNF423, ZNF273, MEF2C, ZNF107, ZFP28, CTSF,
KIF5C, NRG1, CADPS2, TMTC1, NDN, ADD2, LRIG1, ST6GAL2, DAPK1, CHD6, ZNF486, BCL11A, MECOM, POLR1G, FHL1, KDR, ARHGAP42, ZNF334, TINAGL1, ZNF300, ZNF429, RIPOR2, ZNF471, ZNF708, ARHGAP20,
RELN, ZNF415, MEST, ZNF781, NRXN1, ZNF93, RORA, FZD9, PRKG1, SERPINB8, MAN1C1, ANK2, CXCL12, ZNF506, TRIM58, ID4, FAT4, PRG2, ZNF578, ZFP82, ADCY2, COL5A1, ZNF626, DHX15, PRDM16,
PDZD2, ZNF135, CAVIN2, EGR1, ZFP42, NBEA, LPAR1, ZNF493, HOOK1, AASS, CLDN11, PTCH1, ZNF470, PCDHGA5, ZIK1, GHR, OLFM1, ZNF256, TFPI, RUNX1T1, ZNF682, CTTNBP2, PDPN, TXNIP, SEMA6A,
SMIM29, ZFPM2, SPATA6, LIFR, DPYSL2, DDR2, THBS1, FOSB, VSIG2, NCOA3, GPX3, OSER1, ZBTB16, ROR1, CRISPLD2, PCDH7, RYR2, CD200, DCLK1, AR, CREB5, HOOK2, ZEB2, TENM1, ZNF829,
IFI44L, MRTFA, VIM, SHISA9, SYNE1, ZNF542P, ZNF880, ITPR1, HIF3A, GUCY1A1, SELENOP, EFEMP1, MPPED2, ZNF528, PROM1, PPM1H, CUX2, ZNF354C, ZNF208, PCDH9, TCF4, CYP1B1, RGMA, AKAP12, ZBTB20,
ZNF737, ZNF426, ZNF418, BHLHE40, CDH4, ZNF331, PREX2, FGFR1, JAM2, ZNF454, ZNF665, GCNT2, ZNF681, PHGDH, TNS1, IL6R, CXCL10, ZNF85, ZNF738, MYL9, ZNF662, SFRP1, TSHZ3, NPTX2, F2R,
NEFH, BACH2, ZNF43, SHANK2, HLF, NFIB, CYBRD1, PEG3, ZNF154, XYLT1, ZNF788P, MYH11, ZNF91, ZNF529, SYNPO2, RARRES2, COLEC11, PXDN, DDX25, JAM3, PDGFRA, FGD4, MICU3, LIMCH1, PTP4A3,
USP44, NPR3, FXYD6, ZNF850, HHAT, DMD, KLF2, MYLK, ZNF610, LGALSL, AURKB, LRRN1, GAS7, ZNF253, ZNF345, ZNF521, ZNF502, UTRN, VLDLR, CYYR1, ZFP3, ZNF492, ZNF257, SGK3, CCDC80,
SORBS1, SOCS2, FMO4, DSEL, ANTXR2, PCDHB15, ZNF132, ZNF844, PDGFD, ZNF501, ZNF439, PIEZO2, ZNF483, CD36, CPA4, MAGI2, RAB37, VCAN, TGFBR3, POPDC1, FADS1, PCDHB16, MLF2, SNRPN

Set: ZNF677
